GO term: cytoplasmic microtubule
Species: Sus scrofa
Database: Gene Ontology annotations
Description: Any microtubule in the cytoplasm of a cell.
Identifier: GO:0005881
Parent terms: is a microtubule; part of cytoplasm
Child terms with annotated genes: astral microtubule (9); axonemal microtubule (44); cortical microtubule (1)
Aspect: cellular component
Evidence codes: IBA biological aspect of ancestor; IEA electronic annotation; ISS sequence or structural similarity

Genes annotated directly (7):
- APC2 (APC regulator of WNT signaling pathway 2): colocalizes with, IBA; IEA
- ARHGAP18 (Rho GTPase activating protein 18): part of, IEA
- TPT1 (tumor protein, translationally-controlled 1): located in, IEA; ISS (exists during mitotic cell cycle)
- ARL3 (ADP ribosylation factor like GTPase 3): located in, ISS
- SELENOS (selenoprotein S): located in, ISS; IEA
- BIRC5 (baculoviral IAP repeat containing 5): located in, ISS
- APC (APC regulator of WNT signaling pathway): colocalizes with, IBA

Genes annotated directly: located in, IEA (12):
CLMP, DCXR, FAM161B, FHDC1, HID1, RAB3D, SCTR, SERP1, SPACA9, SRPRB, TMEM214, TUBG2

Genes annotated directly: is active in, IBA | located in, IEA (6):
- MAP10 (microtubule associated protein 10)
- GTSE1 (G2 and S-phase expressed 1)
- ENKD1 (enkurin domain containing 1)
- CIMAP1D (CIMAP1 family member D)
- CFAP96 (cilia and flagella associated protein 96)
- GRAMD2B (GRAM domain containing 2B)

Genes annotated directly: colocalizes with, IEA (4):
- MTUS2 (microtubule associated scaffold protein 2)
- MID1 (midline 1)
- BICD1 (BICD cargo adaptor 1)
- CYLD (CYLD lysine 63 deubiquitinase)

Genes annotated directly: is active in, IBA (10):
CLASP1 DYNC1H1 MAPRE1 MAPRE2 MAPRE3 REEP1 REEP3 REEP4 SYBU TOGARAM2

Further genes annotated to more specific terms (51):
CCSAP, CEP162, CFAP107, CFAP126, CFAP141, CFAP161, CFAP20, CFAP210, CFAP276, CFAP45, CFAP52, CFAP53, CFAP77, CFAP90, CFAP95, CIMIP2A, CIMIP2B, CIMIP2C, EFHB, EFHC1, EFHC2, ENKUR, FAM161A, KIF18A, KIF18B,
KIF9, MAP9, MISP, MNS1, NME7, NUMA1, PACRG, PAFAH1B1, PIERCE1, PIERCE2, RIBC1, RIBC2, SAXO1, SPAG8, SPMIP10, SPMIP11, SPMIP6, SPMIP8, SPMIP9, TEKT1, TEKT2, TEKT3, TEKT4, TEKT5, TEKTIP1,
TEKTL1
